Organism: Rattus norvegicus
Source: miEAA, miRBase Seed family mature

microRNAs (2):
rno-miR-99b-3p, rno-miR-99a-3p

microRNA set: AAGCUCG
